UPPER RESPIRATORY TRACT DISEASE
Homo sapiens, Enrichr library Jensen DISEASES Experimental 2025

Set type: genes associated with a disease
Resource: http://diseases.jensenlab.org/

Genes (575):
BACH2, SF3B1, ATXN2, TNFSF4, ZNF652, SMAD3, SURF6, TDRD10, DCAF1, BNC2, NUPR1, RASA2, SUOX, TNC, SHE, PPOX, NSMCE1, BRD2, GSDMA, FLG2, H2AC6, PITPNM2, COL15A1, TRAF1, VAX2,
KYAT1, FOXP1, ATP6V1G2, ZGPAT, THRA, CCR4, THEM4, PPP1R11, PSD, MICB, EMSY, C18orf54, TOB2, H2BC6, NAB2, AIF1, GGT6, SFTA2, ABHD16A, NFATC2, HLA-DRB1, HLA-DPB1, RELCH, H6PD, CCDC146,
PSMD3, IL18R1, GPATCH1, CRTAP, ZNF154, NFKBIL1, H1-2, TST, DTYMK, FOXA1, MECOM, NR1I3, FOSL2, CKAP2L, ERBB3, ATG4B, SIK2, IRF1, PSMB7, FBXL15, ARL6IP4, STX18, HLA-F, AAGAB, H2BC4,
AKAP11, C6orf15, HLA-C, SDHC, H3C1, IL2, ATP9A, ZBTB46, NEU4, GSAP, FADS1, SLC2A4RG, FIBP, GNPDA1, CD200R1L, SOCS1, ACTR1A, SLC4A2, ARFRP1, AQP6, PANK4, SPPL3, STAT6, PRXL2B, C5,
LST1, CAPSL, LRRC3C, GLB1, SPTAN1, MUS81, H4C2, OGFOD2, FOXR1, IL1B, MMEL1, H2AC7, NOS3, POU5F1, CXCR5, ARHGAP27, SMTNL2, PDLIM4, STARD6, FAM114A1, ZDHHC12, CLEC4F, LPP, SLC6A18, EFEMP2,
IL7R, ZNF776, H2BC5, CCR7, PUS10, HSPD1, DIABLO, UBAC2, TTC33, KAT5, PIBF1, ILDR1, SLC22A5, NCR3, HLA-DOB, TRAF3, PYM1, IL37, MYBBP1A, BRAP, TESPA1, RANBP6, HLA-A, TNFRSF1B, JAZF1,
KLF5, TERT, UFC1, ANKH, CRTC3, SOCS6, MYL6B, RACGAP1, LIME1, HLA-B, TRIM31, CTSW, UQCC2, PSMA6, IKZF3, FAM76B, LAYN, MLN, HSPE1, SURF1, ACADS, IL33R, SLC15A2, ORMDL3, NFKB2,
IL31, SNX31, TCF7, MED24, NCF4, NEGR1, SET, NEUROD4, ARRB2, TCHHL1, PPCDC, MED22, CYP2S1, ING5, PSORS1C1, DDX6, NDFIP1, HFE, POLI, ZSCAN4, ZBTB39, FERD3L, H3C4, LRRC32, ADAMTS4,
PRM3, TCHH, ABCB8, PRKCQ, TCF19, CDK2AP1, MAP3K14, CDK5, H2AC4, LRP3, GSDMB, EAF2, SLC39A8, GAL3ST2, MSX1, UPK2, LTA, TNFSF8, CLPTM1L, D2HGDH, B3GNT4, MLXIP, H1-6, COL11A2, IL21,
CEP57, ACO2, WDR88, HLA-DRB5, PRR5L, MPHOSPH9, PDCD1, HLA-DMA, TNFSF11, NSL1, SGF29, MYL6, HNRNPUL1, PSORS1C2, RIIAD1, TNFRSF11A, RERE, PLEKHM1, THEMIS, CIITA, TAC3, IL4R, OAZ3, CCNI2, FBXO45,
MUCL3, ZNF671, IL18RAP, DMRTA1, TLR1, CSF3, MUC22, IL13, MCCD1, RUNX1, MPST, SLC6A19, PLB1, MRPL9, SEPTIN8, SLC25A46, TLR6, B4GALT3, IL5, SLC45A1, THEM5, NEK6, BCL9L, MOB4, CUEDC2,
CEBPA, ETV7, RBM17, CCHCR1, TNFAIP8, LINGO4, ZBTB10, MIPEP, KLF3, MOG, LTK, PSMB8, RPL7A, SBNO1, MYC, GMEB2, ZPBP2, HES5, FADS2, LY6G5C, TMEM258, ENDOG, APOA2, TEF, MYO1A,
SPSB1, RAB5B, CD207, ZFP57, MUCL1, DAGLA, CD226, PA2G4, ADAD1, TAP2, TVP23A, NDUFAF1, RNF39, TNFRSF8, PTPRK, ADD2, ZC3H10, ALOX15, FASTK, KRT24, RBM15B, PNPLA1, BABAM2, DDX39B, NFKBIA,
GPANK1, RPAP1, BNIP5, LRP1, MIIP, IL21R, RYBP, PXT1, ZNF551, NIT1, RTF1, LY6G5B, MRPS31, EYA2, DLG1, SLC68A1, TM9SF2, ZNF587B, P4HA2, TTC27, SULT1A1, KCNH2, RNASEH2C, RORA, FADS3,
PAPOLG, AP5B1, IP6K3, TRIM40, NUSAP1, TNP2, S100A11, PRDM16, ARL3, H1-4, PSMB9, RTEL1, ANKRD46, HLA-DMB, FIGLA, ARHGEF16, SPRY4, IQCB1, ZNF552, PFKFB3, KIF3A, AXL, SLC22A4, RUNX3, SMARCE1,
TSHZ2, BOLL, TNFRSF14, TMEM232, GABBR1, IQGAP1, H2BC7, CD200R1, TNFAIP3, OR2H2, MANF, CDKN2B, PIGX, UBD, ETS1, TOMM40L, COMMD9, NT5DC4, MYRF, TBC1D13, CYP2F1, MEX3C, FBXW2, IL15RA, VDAC1,
SUFU, LEMD2, ATG16L1, CARD11, PFDN2, GBF1, TNF, WDR36, BTG4, AHI1, IQCH, BATF3, CLIC4, ZNF217, PRM1, ZNF211, HLA-DPA1, OBP2B, UBE2Q1, CCL20, TNFRSF6B, RMI2, HLA-DQA1, RFTN2, INPP5D,
CEP19, USP21, TMPPE, ATF3, RAB3IL1, ITPKA, IL1A, RPS26, IL4, RAD50, PPP2CA, KYNU, PLCL1, TGFBR1, ABCB9, PRMT2IP, NDUFS2, SNX32, NPIPB8, ESYT1, IL27, IL36R, DEXI, CSF2RB, CSNK2B,
PELP1, AQP2, TLR10, CDK2, AGAP3, ATP10B, LRRC43, TRAF6, VPS33A, TAP1, TYRO3, TSLP, CLEC16A, PRM2, IL2RA, ELAC1, PTTG1, H1-1, FOXO1, SMAD4, CLIP1, AKR1E2, IL6R, APOM, SPNS2,
CYP2A13, CBLN1, CAMK4, NEMP1, PMEL, ZER1, OTULINL, AQP5, STMN3, H4C4, CDKN2A, SPOUT1, SULT1A2, HLA-DQB2, SKP1, ASIC3, RTTN, FLG, CREG1, DAW1, PXYLP1, MFN2, CFL1, NRROS, OVOL1,
ZNF586, SLC6A3, PSMD5, RPL41, ZBTB38, SPHKAP, MUC21, H2BC3, HSD17B4, RAD51B, ZNF774, ABCB5, LHX2, DGKA, RORC, EIF3C, KRT222, UGT3A1, BAG6, HRNR, RCOR1, PRRC2A, POU2F1, PLCH2, MANBA,
CD247, ATG9B, RPTN, WDR53, ZNF365, IKZF4, PCP4L1, MED11, C2CD4D, UNC119B, LTB, ITGB8, PAK2, C6orf47, SPEF2, TTC34, SCAMP5, KCTD20, MLEC, BCL6, COQ10B, SURF4, TAX1BP1, PHF19, RAD54L2,
NFKB1, TDRKH, TRIM8, SMCO1, TNFRSF19, H4C3, H4C1, NEU2, FAIM2, HLA-DQA2, TMUB1, PHF5A, SLC7A10, SLU7, SH2B3, REL, FCER1G, OTULIN, ARHGAP15, IL33, PKN3, HLA-DOA, FEN1, SURF2, DEDD
